Kinase: MER (MER proto-oncogene, tyrosine kinase)
Species: Homo sapiens
Database: KEA3, The Kinase Library library
Content: substrates predicted from peptide-array kinase motifs

Predicted substrates (69):
- ANXA4 (annexin A4)
- ARAF (A-Raf proto-oncogene, serine/threonine kinase)
- ARAP1 (ArfGAP with RhoGAP domain, ankyrin repeat and PH domain 1)
- ARAP3 (ArfGAP with RhoGAP domain, ankyrin repeat and PH domain 3)
- ARHGDIA (Rho GDP dissociation inhibitor alpha)
- ARHGDIB (Rho GDP dissociation inhibitor beta)
- ARHGEF15 (Rho guanine nucleotide exchange factor 15)
- ARHGEF5 (Rho guanine nucleotide exchange factor 5)
- ARRDC3 (arrestin domain containing 3)
- AXL (AXL receptor tyrosine kinase)
- BCAR1 (BCAR1 scaffold protein, Cas family member)
- CD244 (CD244 molecule)
- CHERP (calcium homeostasis endoplasmic reticulum protein)
- CKB (creatine kinase B)
- COG3 (component of oligomeric golgi complex 3)
- DGKK (diacylglycerol kinase kappa)
- DNAJC5 (DnaJ heat shock protein family (Hsp40) member C5)
- DOK3 (docking protein 3)
- EEF1G (eukaryotic translation elongation factor 1 gamma)
- ELP3 (elongator acetyltransferase complex subunit 3)
- FCRL4 (Fc receptor like 4)
- FHIT (fragile histidine triad diadenosine triphosphatase)
- FRS2 (fibroblast growth factor receptor substrate 2)
- GAB1 (GRB2 associated binding protein 1)
- GCHFR (GTP cyclohydrolase I feedback regulator)
- GTF2E1 (general transcription factor IIE subunit 1)
- INPPL1 (inositol polyphosphate phosphatase like 1)
- KLC3 (kinesin light chain 3)
- KMT5A (lysine methyltransferase 5A)
- KNL1 (kinetochore scaffold 1)
- LILRB1 (leukocyte immunoglobulin like receptor B1)
- LILRB2 (leukocyte immunoglobulin like receptor B2)
- LILRB3 (leukocyte immunoglobulin like receptor B3)
- LPP (LIM domain containing preferred translocation partner in lipoma)
- LSR (lipolysis stimulated lipoprotein receptor)
- MAP1B (microtubule associated protein 1B)
- MKI67 (marker of proliferation Ki-67)
- MPIG6B (megakaryocyte and platelet inhibitory receptor G6b)
- NCK1 (NCK adaptor protein 1)
- NCKIPSD (NCK interacting protein with SH3 domain)
- NKRF (NFKB repressing factor)
- NTRK1 (neurotrophic receptor tyrosine kinase 1)
- OPRM1 (opioid receptor mu 1)
- PBK (PDZ binding kinase)
- PDK1 (pyruvate dehydrogenase kinase 1)
- PLEC (plectin)
- PLXNB1 (plexin B1)
- POLR3E (RNA polymerase III subunit E)
- PRPS1 (phosphoribosyl pyrophosphate synthetase 1)
- PRPS2 (phosphoribosyl pyrophosphate synthetase 2)
- PTPN18 (protein tyrosine phosphatase non-receptor type 18)
- PTPRJ (protein tyrosine phosphatase receptor type J)
- RALGPS2 (Ral GEF with PH domain and SH3 binding motif 2)
- RIPOR3 (RIPOR family member 3)
- RP9 (RP9 pre-mRNA splicing factor)
- SH2D2A (SH2 domain containing 2A)
- SH2D3C (SH2 domain containing 3C)
- SIT1 (signaling threshold regulating transmembrane adaptor 1)
- SKAP1 (src kinase associated phosphoprotein 1)
- SRCIN1 (SRC kinase signaling inhibitor 1)
- STARD13 (StAR related lipid transfer domain containing 13)
- STING1 (stimulator of interferon response cGAMP interactor 1)
- TIAM1 (TIAM Rac1 associated GEF 1)
- TMEM192 (transmembrane protein 192)
- TNFRSF1A (TNF receptor superfamily member 1A)
- TWF1 (twinfilin actin binding protein 1)
- UBASH3B (ubiquitin associated and SH3 domain containing B)
- UNG (uracil DNA glycosylase)
- VAV3 (vav guanine nucleotide exchange factor 3)
